Organism: Mus musculus
Source: miEAA, miRTarBase mature

microRNAs (3):
mmu-miR-5101, mmu-miR-669b-5p, mmu-miR-129-5p

microRNA set: Mb21d1
